# GTPBP1

Organism: Homo sapiens
Source: miEAA, NPInter mature

microRNAs (37):
hsa-miR-29b-2-5p hsa-miR-205-5p hsa-miR-195-3p hsa-miR-100-5p hsa-miR-125b-5p hsa-miR-493-5p hsa-miR-28-3p hsa-miR-335-3p hsa-miR-423-5p hsa-miR-15b-5p hsa-miR-765 hsa-miR-125a-3p hsa-miR-382-5p hsa-miR-665 hsa-miR-3184-3p hsa-miR-18b-5p hsa-miR-16-1-3p hsa-miR-503-3p hsa-miR-548x-3p hsa-miR-369-3p hsa-miR-29a-5p hsa-miR-331-3p hsa-miR-219a-5p hsa-miR-103a-2-5p hsa-miR-497-3p
hsa-miR-424-5p hsa-miR-362-5p hsa-miR-329-3p hsa-miR-3139 hsa-miR-374b-3p hsa-miR-877-3p hsa-miR-1197 hsa-miR-374a-3p hsa-miR-708-3p hsa-miR-18a-3p hsa-miR-4735-5p hsa-miR-4319
